Organism: Rattus norvegicus
Source: Gene Ontology annotations
Aspect: molecular function
Evidence codes: IBA biological aspect of ancestor; IEA electronic annotation; ISO sequence orthology

Genes annotated directly (2):
- Papss1 (3'-phosphoadenosine 5'-phosphosulfate synthase 1): enables, IEA; IBA; ISO
- Papss2 (3'-phosphoadenosine 5'-phosphosulfate synthase 2): enables, IEA; ISO

GO term: adenylylsulfate kinase activity
Catalysis of the reaction: adenosine 5'-phosphosulfate + ATP = 3'-phosphoadenylyl sulfate + ADP + H+.
Identifier: GO:0004020
Synonyms: adenosine-5'-phosphosulfate 3'-phosphotransferase activity; adenosine-5'-phosphosulphate 3'-phosphotransferase activity; adenylyl-sulfate kinase activity; adenylyl-sulphate kinase activity
Parent terms: is a kinase activity; is a phosphotransferase activity, alcohol group as acceptor
